cytoplasmic microtubule organization
Sus scrofa, Gene Ontology annotations

A process that is carried out at the cellular level which results in the assembly, arrangement of constituent parts, or disassembly of structures formed of microtubules and associated proteins in the cytoplasm of a cell.

Identifier: GO:0031122
Synonyms: cytoplasmic microtubule organisation
Parent terms: is a microtubule cytoskeleton organization; is a supramolecular fiber organization
Child terms with annotated genes: cytoplasmic microtubule depolymerization (1); astral microtubule organization (10); cortical microtubule organization (6)
Aspect: biological process
Evidence codes: IBA biological aspect of ancestor; IEA electronic annotation

Genes annotated directly (5):
- CEP126 (centrosomal protein 126): involved in, IEA; IBA
- HOOK2 (hook microtubule tethering protein 2): involved in, IEA; IBA
- HOOK3 (hook microtubule tethering protein 3): involved in, IEA; IBA
- MAP10 (microtubule associated protein 10): involved in, IBA; IEA
- WDR73 (WD repeat domain 73): involved in, IBA; IEA

Genes annotated directly: involved in, IBA (14):
- SLAIN1 (SLAIN motif family member 1)
- CLIP3 (CAP-Gly domain containing linker protein 3)
- KATNBL1 (katanin regulatory subunit B1 like 1)
- CCDC13 (coiled-coil domain containing 13)
- TUBGCP6 (tubulin gamma complex component 6)
- CLIP4 (CAP-Gly domain containing linker protein family member 4)
- CLIP1 (CAP-Gly domain containing linker protein 1)
- TBCB (tubulin folding cofactor B)
- TUBGCP3 (tubulin gamma complex component 3)
- CCDC88C (coiled-coil domain containing 88C)
- CCDC88A (coiled-coil domain containing 88A)
- CLIP2 (CAP-Gly domain containing linker protein 2)
- TUBGCP5 (tubulin gamma complex component 5)
- SLAIN2 (SLAIN motif family member 2)

Genes annotated directly: involved in, IEA (7):
- RHOA (ras homolog family member A)
- TUBG2 (tubulin gamma 2)
- FSD1 (fibronectin type III and SPRY domain containing 1)
- PLK3 (polo like kinase 3)
- KATNA1 (katanin catalytic subunit A1)
- PCM1 (pericentriolar material 1)
- CIB1 (calcium and integrin binding 1)

Further genes annotated to more specific terms (16):
- EZR (ezrin)
- KANK1 (KN motif and ankyrin repeat domains 1)
- KIF19 (kinesin family member 19)
- KIF21A (kinesin family member 21A)
- KPNB1 (karyopherin subunit beta 1)
- LIMK2 (LIM domain kinase 2)
- MISP (mitotic spindle positioning)
- NUMA1 (nuclear mitotic apparatus protein 1)
- PAFAH1B1 (platelet activating factor acetylhydrolase 1b regulatory subunit 1)
- PLK1 (polo like kinase 1)
- PPFIA1 (PTPRF interacting protein alpha 1)
- RAB11A (RAB11A, member RAS oncogene family)
- TACC1 (transforming acidic coiled-coil containing protein 1)
- TACC2 (transforming acidic coiled-coil containing protein 2)
- TLN1 (talin 1)
- TPPP (tubulin polymerization promoting protein)
